microRNA set: ACACAUA
Species: Homo sapiens
Database: miEAA, miRBase Seed family mature

microRNAs (1):
hsa-miR-4789-3p
